# SMAP2

Organism: Homo sapiens
Source: miEAA, miRTarBase mature

microRNAs (6):
- hsa-let-7e-5p
- hsa-miR-92a-3p
- hsa-miR-25-3p
- hsa-miR-92b-3p
- hsa-miR-652-3p
- hsa-miR-708-5p
